Organism: Mus musculus
Source: Gene Ontology annotations
Aspect: biological process
Evidence codes: IBA biological aspect of ancestor; IDA direct assay; IEA electronic annotation; IMP mutant phenotype; ISO sequence orthology

Genes annotated directly (10):
- Ccr2 (C-C motif chemokine receptor 2): involved in, IMP PMID:10657654
- Il12b (interleukin 12b): involved in, IDA PMID:14688363; IEA; ISO
- Il12rb1 (interleukin 12 receptor, beta 1): involved in, ISO
- Il23a (interleukin 23, alpha subunit p19): involved in, IDA PMID:14688363; IBA; IEA; ISO
- Il23r (interleukin 23 receptor): involved in, IEA; ISO
- Il27ra (interleukin 27 receptor, alpha): acts upstream of or within, IMP PMID:11057672
- Nlrp10 (NLR family, pyrin domain containing 10): involved in, IMP PMID:23071280
- Pla2g4a (phospholipase A2, group IVA (cytosolic, calcium-dependent)): involved in, IMP PMID:16172261
- Ripk2 (receptor (TNFRSF)-interacting serine-threonine kinase 2): acts upstream of or within, IMP PMID:11894097
- Slc11a1 (solute carrier family 11 (proton-coupled divalent metal ion transporters), member 1): acts upstream of or within, IMP PMID:18984740

Further genes annotated to more specific terms (8):
Arid5a, Il18, Il18r1, Il1b, Il1r1, Slamf1, Tbx21, Xcl1

GO term: positive regulation of T-helper 1 type immune response
Any process that activates or increases the frequency, rate, or extent of a T-helper 1 type immune response.
Identifier: GO:0002827
Synonyms: up regulation of T-helper 1 type immune response; up-regulation of T-helper 1 type immune response; upregulation of T-helper 1 type immune response
Parent terms: is a positive regulation of adaptive immune response based on somatic recombination of immune receptors built from immunoglobulin superfamily domains; is a regulation of T-helper 1 type immune response
Regulates: positively regulates T-helper 1 type immune response
Child terms with annotated genes: positive regulation of T-helper 1 cell cytokine production (8)
